# Arachidonic Acid Metabolism

Organism: Homo sapiens
Source: Enrichr library Elsevier Pathway Collection
Set type: genes taking part in a curated pathway
Resource: http://www.transgene.ru/disease-pathways/

Genes (10):
CYP2B6, CYP2C18, CYP2C19, CYP2C8, CYP2C9, CYP2E1, CYP2J2, CYP2U1, CYP4A11, CYP4A22
